Organism: Homo sapiens
Source: Harmonizome dataset PFOCR Pathway Figure Associations 2023
Set type: pathway

Genes (14):
EGF, EGFR, ELK1, FYN, GRB2, JUN, JUND, MAX, MAZ, MKKS, MYC, RASSF2, SRF, TGFA

Gene set: PMC2688657__F5
Growth signal pathway (Pathway Figure Optical Character Recognition, )
Study: PMC2688657
Link: https://pfocr.wikipathways.org/figures/PMC2688657__F5.html
